Disease: Cancer of Head
Species: Homo sapiens
Database: DisGeNET, curated associations
UMLS: C0751177
Class: Neoplastic Process

Associated genes (24):
- AREG (amphiregulin): score 0.30; CTD; 1 papers
- BCL2 (BCL2 apoptosis regulator): score 0.30; CTD; 1 papers
- BCL2L1 (BCL2 like 1): score 0.30; CTD; 1 papers
- CEBPA (CCAAT enhancer binding protein alpha): score 0.30; CTD; 1 papers
- CSF3 (colony stimulating factor 3): score 0.30; CTD; 1 papers
- DPYD (dihydropyrimidine dehydrogenase): score 0.30; CTD; 1 papers
- EGFR (epidermal growth factor receptor): score 0.30; CTD; 3 papers
- FAT1 (FAT atypical cadherin 1): score 0.30; CTD; 1 papers
- GPX1 (glutathione peroxidase 1): score 0.30; CTD; 1 papers
- GRP (gastrin releasing peptide): score 0.30; CTD; 1 papers
- MAL (mal, T cell differentiation protein (MAL blood group)): score 0.30; CTD; 1 papers
- MAPK1 (mitogen-activated protein kinase 1): score 0.30; CTD; 1 papers
- MAPK3 (mitogen-activated protein kinase 3): score 0.30; CTD; 1 papers
- RAD51 (RAD51 recombinase): score 0.30; CTD; 1 papers
- RARB (retinoic acid receptor beta): score 0.30; CTD; 1 papers
- STAT6 (signal transducer and activator of transcription 6): score 0.30; CTD; 1 papers
- TGFA (transforming growth factor alpha): score 0.30; CTD; 1 papers
- TYMS (thymidylate synthetase): score 0.30; CTD; 1 papers
- UROD (uroporphyrinogen decarboxylase): score 0.30; CTD; 1 papers
- VEGFA (vascular endothelial growth factor A): score 0.30; CTD; 1 papers
- XRCC3 (X-ray repair cross complementing 3): score 0.30; CTD; 1 papers
- BAP1 (BRCA1 associated deubiquitinase 1): score 0.30; CTD; 1 papers
- APOBEC3B (apolipoprotein B mRNA editing enzyme catalytic subunit 3B): score 0.30; CTD; 1 papers
- PRAME (PRAME nuclear receptor transcriptional regulator): score 0.30; CTD; 1 papers
